ZNF778 (zinc finger protein 778)
Homo sapiens, ChEA3, ARCHS4 co-expression library

Content: the 300 genes whose expression follows the factor's most closely across public RNA-seq samples

Co-expressed genes (300):
ENO1P2, EBLN2, CACNB3, TRIM72, ZBTB8A, USHBP1, ZBTB8B, TTC7B, ZNF556, CA5A, SLC60A2, TSLIG3C, PCDHB1, CBX1P1, ZNF527, SLC35E3, ZNF850, HNRNPA1P54, ZNF793, PGBD4, ZNF26, ORC6, RAB5CP1, ZNF320, ZNF713,
RILPL1, ZNF506, ZNF445, FAM221A, TLCD2, MPV17L, PTGIR, ZNF891, TRAJ35, ZNF431, METTL21A, HERC2P8, HERC2P5, ZNF70, SPIRE2, NPFFR1, PDE11A, ZNF774, SUZ12P1, TRIM73, C2CD3, LRRC57, PKD1L2, AP4S1, HCAR1,
ORC4, IQANK1, CCDC122, GEMIN6, F2RL3, DMAC2L, WHAMMP3, NMNAT1, MCF2L2, PCDHA4, ERC1, SCAND2P, TRIM41, ZNF8, ADAMTSL3, OPHN1, GDPGP1, ACBD7, RPS6KA5, OLA1P3, VENTXP4, GTF2IRD2, MORN3, OR5T1, MANSC1,
TRAJ32, PDZD7, SHOX, P2RX5-TAX1BP3, WARS2P1, WTIP, FAM227A, SLC25A16, TCF23, GTF2IP7, ZNF382, DRAXIN, SFXN2, CNKSR3, TAAR9, ZNF383, TMEM212, MYO3B, TBXA2R, C5AR2, TMEM106B, ZSWIM1, TFAP4, SCLY, ZNF829,
CACNA1A, ZNF716, OR7D2, RNFT2, ZNF90P1, KIR3DX1, ADGRD2, CNR2, ZNF785, NUCB1, FAM228B, MARVELD3, CATSPER2, CHD9, CATSPERG, TCEANC2, MYLK3, DNAL1, USP8, ZNF843, PTGES3L, PPP5D1P, KPNA5, SHISA9, SLITRK5,
TMEM266, GNRHR2, GNB5, FBXO48, BCDIN3D, SLC9A4, PCDHGA6, CFAP92, OPA3, NEK5, MEIOC, SPINK9, IGKV6D-41, MAPKAPK5, EXOGP1, KCTD19, DAND5, ZNF554, MARVELD2, ZNF200, XPNPEP3, USP49, ZKSCAN3, GLB1L3, XKR9,
ACOT11, PSPN, OPRD1, ZNF674, ZNF562, WDPCP, TMEM40, SPACA6, TP53TG3E, MGAT4C, RHBDD1, VPS53, ATP1A4, TMEM192, MTHFD2P1, BTBD7P1, NOL9, ZYG11A, PPIAL4G, SLC35A3, RDH13, ZBTB25, CYP3A43, ERCC4, METTL2B,
LRRC37A, UBXN2A, LRRC36, TIPE1, AP1M1, LINC02210, XKR4, EFCAB12, TOGARAM2, CDKL5, IFT22, ABHD1, LRRC74B, U2AF1L4, CYSLTR1, TSSC2, GALR1, KRTAP5-3, ZNF99, IZUMO2, SCUBE1, ZNF665, CEP41, CLN5, ALG14,
RBM22P2, FSIP2, DLEU1, GSTO2, ZNF969P, NUGGC, ZC3H8, MRPS17P1, DENND2C, PPARA, LRIG2, BEND2, AGO3, GP6, RPAP2, FER1L5, SDF4, RHD, SPATA6L, FRK, MOGAT3, MTCO3P10, CYP27C1, HTN1, GJC1,
TUBGCP4, TBC1D8B, CCNB3P1, PDCD6IPP2, ZNF37A, TPTE2P2, ASB3, BCAS4, TMEM236, FAM9B, SENP2, IRGQ, CYP51A1P3, ADAMTS4, DZANK1, GPR137C, ACKR2, PDE4C, KIF6, PCBD2, RPS6KL1, RER1, PRAC2, HELB, SEPTIN14,
TPTEP1, CFAP54, SBSPON, OLA1P2, MTO1, ETFBKMT, ASPA, NANOG, WHAMMP2, OR7E94P, MAS1, SLC36A2, TADA2A, KLHL33, TMEM105, CBFA2T2, CFAP69, ZNF675, CDKL1, SSTR2, INTU, AFMID, RPS6KA6, TYW5, RASEF,
ZDHHC15, PHF12, CEACAM22P, TSPAN10, RPP14, ZNF37BP, FAM124A, SLC26A8, LRRD1, ZNF100, CYB5R5, NDUFV3, KIAA1328, ISY1-RAB43, RPL23AP87, TRAPPC3L, HINFP, CCDC200, CHRNA7, CARD14, CRPPA, ZNF814, GSDMA, EMX2, AACS
